# ripoptosome assembly

Organism: Mus musculus
Source: Gene Ontology annotations
Aspect: biological process
Evidence codes: IEA electronic annotation; ISO sequence orthology; ISS sequence or structural similarity

The aggregation, arrangement and bonding together of a set of components to form a ripoptosome, a protein complex whose formation can induce an extrinsic apoptotic signaling pathway or a necroptotic signaling pathway. The composition of this protein complex may depend on several factors including nature of the signal, cell type and more.

Genes annotated directly (1):
- Ripk1 (receptor (TNFRSF)-interacting serine-threonine kinase 1): involved in, ISS; IEA; ISO

Further genes annotated to more specific terms (2):
Cyld, Ripk3

Identifier: GO:0097343
Parent terms: is a protein-containing complex assembly
Child terms with annotated genes: ripoptosome assembly involved in necroptotic process (3)
